Organism: Xenopus tropicalis
Source: Gene Ontology annotations
Aspect: biological process
Evidence codes: ISS sequence or structural similarity

Genes annotated directly (1):
- tfap2b (transcription factor AP-2 beta): acts upstream of or within, ISS

GO term: sympathetic nervous system development
The process whose specific outcome is the progression of the sympathetic nervous system over time, from its formation to the mature structure. The sympathetic nervous system is one of the two divisions of the vertebrate autonomic nervous system (the other being the parasympathetic nervous system). The sympathetic preganglionic neurons have their cell bodies in the thoracic and lumbar regions of the spinal cord and connect to the paravertebral chain of sympathetic ganglia. Innervate heart and blood vessels, sweat glands, viscera and the adrenal medulla. Most sympathetic neurons, but not all, use noradrenaline as a post-ganglionic neurotransmitter.
Identifier: GO:0048485
Parent terms: is a system development; is a animal gross anatomical part developmental process; part of autonomic nervous system development
